# cartilage homeostasis

Organism: Macaca mulatta
Source: Gene Ontology annotations
Aspect: biological process
Evidence codes: IEA electronic annotation

A tissue homeostatic process involved in the maintenance of an internal equilibrium within cartilage, including control of cellular proliferation and death and control of metabolic function.

Genes annotated directly (1):
- COMP (cartilage oligomeric matrix protein): involved in, IEA

Identifier: GO:1990079
Parent terms: is a tissue homeostasis
